microRNA set: Atp1b2
Species: Mus musculus
Database: miEAA, NPInter mature

microRNAs (12):
- mmu-miR-6410
- mmu-miR-1958
- mmu-miR-6369
- mmu-miR-6361
- mmu-miR-3099-3p
- mmu-miR-717
- mmu-miR-24-1-5p
- mmu-miR-125b-2-3p
- mmu-miR-1188-5p
- mmu-miR-5124b
- mmu-miR-1839-3p
- mmu-miR-6413
